Organism: Drosophila melanogaster
Source: Alliance of Genome Resources disease annotations
Evidence codes: IEA electronic annotation

Associated genes (1):
- spartin (spartin): implicated, CEA (spartin<1>) PMID:23439121 | implicated via orthology, IEA based on SPART (Hsa), Spart (Mmu)

Disease: Troyer syndrome
A hereditary spastic paraplegia that is characterized by spasticity of the leg muscles, progressive muscle weakness, paraplegia, muscle wasting in the hands and feet (distal amyotrophy), small stature, developmental delay, learning disorders, speech difficulties (dysarthria), and mood swings, and has material basis in a mutation of the SPG20 gene.
Identifier: DOID:0050886
Synonyms: autosomal recessive spastic paraplegia 20; autosomal recessive spastic paraplegia Troyer type; autosomal recessive spastic paraplegia type 20; childhood-onset spastic paraparesis with distal muscle wasting; Cross-McKusick syndrome; hereditary spastic paraplegia 20
Parent terms: is a autosomal recessive disease; is a hereditary spastic paraplegia
